# embryonic hemopoiesis

Organism: Danio rerio
Source: Gene Ontology annotations
Aspect: biological process
Evidence codes: IBA biological aspect of ancestor; IDA direct assay; IGI genetic interaction; IMP mutant phenotype; ISS sequence or structural similarity

The stages of blood cell formation that take place within the embryo.

Genes annotated directly (30):
- acvr1l (activin A receptor, type 1 like): acts upstream of or within, IMP PMID:16527746
- chrd (chordin): acts upstream of or within, IMP PMID:15572152; IGI with ZFIN:ZDB-MRPHLNO-050119-5 PMID:15604098; IMP PMID:15604098; IMP PMID:16413388; 1 more
- fam76b (family with sequence similarity 76 member B): acts upstream of or within, IMP PMID:37838209
- lmo2 (LIM domain only 2 (rhombotin-like 1)): acts upstream of or within, IMP PMID:17090656 | involved in, IBA
- sptb (spectrin, beta, erythrocytic): acts upstream of or within, IMP PMID:9007251
- trim33 (tripartite motif containing 33): acts upstream of or within, IMP PMID:15314655; IMP PMID:9007251
- kitb (KIT proto-oncogene, receptor tyrosine kinase b): acts upstream of or within, IMP PMID:29779898
- ism1 (isthmin 1): acts upstream of or within, IMP PMID:29758043
- cftr (CF transmembrane conductance regulator): acts upstream of or within, IMP PMID:29449653
- yap1 (Yes1 associated transcriptional regulator): involved in, IMP PMID:23494967
- tbx20 (T-box transcription factor 20): acts upstream of or within, IMP PMID:12397116
- etnppl (ethanolamine-phosphate phospho-lyase): acts upstream of or within, IMP PMID:16089502
- myct1a (myc target 1a): acts upstream of or within, IMP PMID:16089502
- slc11a2 (solute carrier family 11 member 2): acts upstream of or within, IMP PMID:9007251
- atf4a (activating transcription factor 4a): involved in, ISS
- gja1b (gap junction protein alpha 1b): acts upstream of or within, IMP PMID:15649473; IMP PMID:20020200
- irak3 (interleukin 1 receptor associated kinase 3): acts upstream of or within, IMP PMID:16089502
- dpy30 (dpy-30 histone methyltransferase complex regulatory subunit): acts upstream of or within, IMP PMID:25139354
- slc40a1 (solute carrier family 40 member 1): acts upstream of or within, IMP PMID:16089502; IMP PMID:9007251
- csf3a (colony stimulating factor 3 (granulocyte) a): acts upstream of or within, IDA PMID:19139076
- prkcbb (protein kinase C, beta b): acts upstream of or within, IMP PMID:16089502
- epb41b (erythrocyte membrane protein band 4.1b): acts upstream of or within, IMP PMID:9007251
- twsg1b (twisted gastrulation BMP signaling modulator 1b): acts upstream of or within, IGI with ZFIN:ZDB-GENO-060811-12 PMID:15604098; IMP PMID:15604098
- alas2 (5'-aminolevulinate synthase 2): acts upstream of or within, IMP PMID:9007251; IMP PMID:9806542
- tal1 (T-cell acute lymphocytic leukemia 1): acts upstream of or within, IMP PMID:15644413; IMP PMID:16753140; IMP PMID:18388326; IMP PMID:18718762; 1 more
- lclat1 (lysocardiolipin acyltransferase 1): acts upstream of or within, IDA PMID:18388326; IMP PMID:18388326
- hhex (hematopoietically expressed homeobox): involved in, IMP PMID:11003831
- runx1 (RUNX family transcription factor 1): acts upstream of or within, IMP PMID:11934867; IMP PMID:16166372
- etv6 (ETS variant transcription factor 6): acts upstream of or within, IMP PMID:25281506
- tll1 (tolloid-like 1): acts upstream of or within, IMP PMID:9395394

Further genes annotated to more specific terms (35):
csrnp1a phf8 tmem88a hoxd4a bmi1a nampt1 kat8 kdm6bb npas4l gata2a hdac9b cicb nop10 smyd5 etv5a ash2l numbl dhx8 scube1 prdm15 ptpn9a dok2 erg meis1b chd7
mta3 ncoa2 smarca1 actr2b clocka tet2 prdm12b klf1 cdan1 aggf1

Identifier: GO:0035162
Synonyms: embryonic haematopoiesis; embryonic haemopoiesis; embryonic hematopoiesis
Parent terms: is a hemopoiesis; is a embryonic organ development
Child terms with annotated genes: primitive hemopoiesis (38)
